Organism: Homo sapiens
Source: Harmonizome dataset Sanger Dependency Map Cancer Cell Line Proteomics
Set type: cell line
Association: gene-cell line associations by differential expression of genes across cell lines
Measurement: protein expression by mass spectrometry

Higher abundance (99):
- ABAT (4-aminobutyrate aminotransferase)
- ACTL6A (actin like 6A)
- ARID1A (AT-rich interaction domain 1A)
- ATG16L1 (autophagy related 16 like 1)
- ATP6V1E1 (ATPase H+ transporting V1 subunit E1)
- ATP6V1H (ATPase H+ transporting V1 subunit H)
- BUD31 (BUD31 spliceosome associated protein)
- CBX1 (chromobox 1)
- CD47 (CD47 molecule)
- CDCA7L (cell division cycle associated 7 like)
- CENPF (centromere protein F)
- CNST (consortin, connexin sorting protein)
- CRABP1 (cellular retinoic acid binding protein 1)
- CRIPT (CXXC repeat containing interactor of PDZ3 domain)
- CTCF (CCCTC-binding factor)
- DHTKD1 (dehydrogenase E1 and transketolase domain containing 1)
- DLG3 (discs large MAGUK scaffold protein 3)
- DLGAP4 (DLG associated protein 4)
- DPF2 (double PHD fingers 2)
- DPY30 (dpy-30 histone methyltransferase complex regulatory subunit)
- FUS (FUS DNA/RNA binding protein)
- GPT2 (glutamic--pyruvic transaminase 2)
- GTF3C3 (general transcription factor IIIC subunit 3)
- HCFC1 (host cell factor C1)
- HMGN2 (high mobility group nucleosomal binding domain 2)
- HNRNPD (heterogeneous nuclear ribonucleoprotein D)
- HNRNPDL (heterogeneous nuclear ribonucleoprotein D like)
- HNRNPK (heterogeneous nuclear ribonucleoprotein K)
- HNRNPM (heterogeneous nuclear ribonucleoprotein M)
- HPCAL1 (hippocalcin like 1)
- HTATSF1 (HIV-1 Tat specific factor 1)
- INPPL1 (inositol polyphosphate phosphatase like 1)
- IREB2 (iron responsive element binding protein 2)
- ISY1 (ISY1 spliceosome associated protein)
- KRT10 (keratin 10)
- KRT77 (keratin 77)
- LIG3 (DNA ligase 3)
- LRP1 (LDL receptor related protein 1)
- LUC7L (LUC7 like)
- LUC7L3 (LUC7 like 3 pre-mRNA splicing factor)
- MAOA (monoamine oxidase A)
- MAPRE3 (microtubule associated protein RP/EB family member 3)
- MBTD1 (mbt domain containing 1)
- MED30 (mediator complex subunit 30)
- MORF4L2 (mortality factor 4 like 2)
- MTHFD2 (methylenetetrahydrofolate dehydrogenase (NADP+ dependent) 2, methenyltetrahydrofolate cyclohydrolase)
- NFYC (nuclear transcription factor Y subunit gamma)
- NIPBL (NIPBL cohesin loading factor)
- NONO (non-POU domain containing octamer binding)
- NRF1 (nuclear respiratory factor 1)
- NUSAP1 (nucleolar and spindle associated protein 1)
- OR4K3 (olfactory receptor family 4 subfamily K member 3 (gene/pseudogene))
- PAIP1 (poly(A) binding protein interacting protein 1)
- PCNP (PEST proteolytic signal containing nuclear protein)
- PEG10 (paternally expressed 10)
- PHF5A (PHD finger protein 5A)
- PHIP (PHIP subunit of CUL4-Ring ligase complex)
- PODXL2 (podocalyxin like 2)
- POLR2C (RNA polymerase II subunit C)
- POU2F1 (POU class 2 homeobox 1)
- PPIE (peptidylprolyl isomerase E)
- PSIP1 (PC4 and SRSF1 interacting protein 1)
- RAD21 (RAD21 cohesin complex component)
- RAD9A (RAD9 checkpoint clamp component A)
- RBM10 (RNA binding motif protein 10)
- RING1 (ring finger protein 1)
- RPRD1A (regulation of nuclear pre-mRNA domain containing 1A)
- RRM2 (ribonucleotide reductase regulatory subunit M2)
- SAMD1 (sterile alpha motif domain containing 1)
- SF3A1 (splicing factor 3a subunit 1)
- SFPQ (splicing factor proline and glutamine rich)
- SFXN2 (sideroflexin 2)
- SGTA (small glutamine rich tetratricopeptide repeat co-chaperone alpha)
- SH3GLB2 (SH3 domain containing GRB2 like, endophilin B2)
- SMARCA4 (SWI/SNF related BAF chromatin remodeling complex subunit ATPase 4)
- SMARCC1 (SWI/SNF related BAF chromatin remodeling complex subunit C1)
- SMARCE1 (SWI/SNF related BAF chromatin remodeling complex subunit E1)
- SMC1A (structural maintenance of chromosomes 1A)
- SMC3 (structural maintenance of chromosomes 3)
- SPIN1 (spindlin 1)
- SRP14 (signal recognition particle 14)
- SRP9 (signal recognition particle 9)
- SRRM2 (serine/arginine repetitive matrix 2)
- SRSF11 (serine and arginine rich splicing factor 11)
- SUB1 (SUB1 regulator of transcription)
- TAGLN3 (transgelin 3)
- TARDBP (TAR DNA binding protein)
- TBCC (tubulin folding cofactor C)
- TERF2IP (TERF2 interacting protein)
- TIA1 (TIA1 cytotoxic granule associated RNA binding protein)
- TRIM28 (tripartite motif containing 28)
- TUBB2B (tubulin beta 2B class IIb)
- UBQLN2 (ubiquilin 2)
- UBXN7 (UBX domain protein 7)
- WIZ (WIZ zinc finger)
- XRCC1 (X-ray repair cross complementing 1)
- ZNF24 (zinc finger protein 24)
- ZNF516 (zinc finger protein 516)
- ZNF609 (zinc finger protein 609)

Lower abundance (100):
- TPST1 (tyrosylprotein sulfotransferase 1)
- ARF6 (ARF GTPase 6)
- GSTK1 (glutathione S-transferase kappa 1)
- TATDN3 (TatD DNase domain containing 3)
- GBF1 (golgi brefeldin A resistant guanine nucleotide exchange factor 1)
- MRPS22 (mitochondrial ribosomal protein S22)
- MAP4K4 (mitogen-activated protein kinase kinase kinase kinase 4)
- HLA-A (major histocompatibility complex, class I, A)
- RTN4IP1 (reticulon 4 interacting protein 1)
- FKBP11 (FKBP prolyl isomerase 11)
- LOC105373020 (uncharacterized LOC105373020)
- AP2M1 (adaptor related protein complex 2 subunit mu 1)
- SEMA4B (semaphorin 4B)
- ANKZF1 (ankyrin repeat and zinc finger peptidyl tRNA hydrolase 1)
- HACL1 (2-hydroxyacyl-CoA lyase 1)
- STAMBPL1 (STAM binding protein like 1)
- LY75 (lymphocyte antigen 75)
- HERC1 (HECT and RLD domain containing E3 ubiquitin protein ligase family member 1)
- MRPS6 (mitochondrial ribosomal protein S6)
- KRT73 (keratin 73)
- FAM91A1 (family with sequence similarity 91 member A1)
- LOC101929355
- USO1 (USO1 vesicle transport factor)
- AFG3L2 (AFG3 like matrix AAA peptidase subunit 2)
- ETFB (electron transfer flavoprotein subunit beta)
- CCNT1 (cyclin T1)
- CUL4A (cullin 4A)
- MRPS31 (mitochondrial ribosomal protein S31)
- CLIP1 (CAP-Gly domain containing linker protein 1)
- ZDHHC20 (zDHHC palmitoyltransferase 20)
- NBN (nibrin)
- ZW10 (zw10 kinetochore protein)
- PTCD3 (pentatricopeptide repeat domain 3)
- MAP1LC3A (microtubule associated protein 1 light chain 3 alpha)
- CAT (catalase)
- ZNF346 (zinc finger protein 346)
- RCL1 (RNA terminal phosphate cyclase like 1)
- MACF1 (microtubule actin crosslinking factor 1)
- FSAF1 (40S small subunit processome assembly factor 1)
- VDAC1 (voltage dependent anion channel 1)
- PHB2 (prohibitin 2)
- PBX3 (PBX homeobox 3)
- MOSPD2 (motile sperm domain containing 2)
- USP28 (ubiquitin specific peptidase 28)
- GRP (gastrin releasing peptide)
- ACE (angiotensin I converting enzyme)
- MRPS11 (mitochondrial ribosomal protein S11)
- SCO1 (synthesis of cytochrome C oxidase 1)
- ECHDC1 (ethylmalonyl-CoA decarboxylase 1)
- ACADVL (acyl-CoA dehydrogenase very long chain)
- AP3M2 (adaptor related protein complex 3 subunit mu 2)
- YIPF5 (Yip1 domain family member 5)
- SLC1A5 (solute carrier family 1 member 5)
- COBL (cordon-bleu WH2 repeat protein)
- ZHX2 (zinc fingers and homeoboxes 2)
- TMEM41B (transmembrane protein 41B)
- SIL1 (SIL1 nucleotide exchange factor)
- HOXA5 (homeobox A5)
- MIPEP (mitochondrial intermediate peptidase)
- DNAH9 (dynein axonemal heavy chain 9)
- CENPM (centromere protein M)
- DCBLD2 (discoidin, CUB and LCCL domain containing 2)
- RSU1 (Ras suppressor protein 1)
- MAK16 (MAK16 homolog)
- ACAA1 (acetyl-CoA acyltransferase 1)
- LMNA (lamin A/C)
- PPP2R1B (protein phosphatase 2 scaffold subunit Abeta)
- PRDX5 (peroxiredoxin 5)
- TUBGCP6 (tubulin gamma complex component 6)
- MRPS25 (mitochondrial ribosomal protein S25)
- MB (myoglobin)
- ALDH4A1 (aldehyde dehydrogenase 4 family member A1)
- NOL6 (nucleolar protein 6)
- LRRFIP2 (LRR binding FLII interacting protein 2)
- HABP4 (hyaluronan binding protein 4)
- DDX28 (DEAD-box helicase 28)
- BAG3 (BAG cochaperone 3)
- PPIC (peptidylprolyl isomerase C)
- CUL2 (cullin 2)
- PDPR (pyruvate dehydrogenase phosphatase regulatory subunit)
- LMAN2 (lectin, mannose binding 2)
- MRPS27 (mitochondrial ribosomal protein S27)
- NOTCH2 (notch receptor 2)
- ABCB10 (ATP binding cassette subfamily B member 10)
- TTC3 (tetratricopeptide repeat domain 3)
- PPP1CA (protein phosphatase 1 catalytic subunit alpha)
- ETFA (electron transfer flavoprotein subunit alpha)
- NR4A2 (nuclear receptor subfamily 4 group A member 2)
- RAB34 (RAB34, member RAS oncogene family)
- MCCC2 (methylcrotonyl-CoA carboxylase subunit 2)
- ARL8A (ARF like GTPase 8A)
- KCTD12 (potassium channel tetramerization domain containing 12)
- CXCR4 (C-X-C motif chemokine receptor 4)
- CLTB (clathrin light chain B)
- DAP3 (death associated protein 3)
- MRPS12 (mitochondrial ribosomal protein S12)
- LPCAT4 (lysophosphatidylcholine acyltransferase 4)
- VRK2 (VRK serine/threonine kinase 2)
- MRPS33 (mitochondrial ribosomal protein S33)
- RFT1 (RFT1 glycolipid translocator homolog)

Gene list: IST-SL1
cell line derived from Small Cell Lung Carcinoma Metastasis (Cell Model Passports, SIDM00223)
Link: https://cellmodelpassports.sanger.ac.uk/passports/SIDM00223
